Organism: Homo sapiens
Source: Harmonizome dataset GO Biological Process Annotations 2015
Set type: biological process

Genes (76):
- ADAM17 (ADAM metallopeptidase domain 17)
- ADORA1 (adenosine A1 receptor)
- ADRA2A (adrenoceptor alpha 2A)
- ADRA2B (adrenoceptor alpha 2B)
- ADRA2C (adrenoceptor alpha 2C)
- AFAP1L2 (actin filament associated protein 1 like 2)
- AGT (angiotensinogen)
- AP2A1 (adaptor related protein complex 2 subunit alpha 1)
- AP2A2 (adaptor related protein complex 2 subunit alpha 2)
- AP2B1 (adaptor related protein complex 2 subunit beta 1)
- AP2M1 (adaptor related protein complex 2 subunit mu 1)
- AP2S1 (adaptor related protein complex 2 subunit sigma 1)
- APLP2 (amyloid beta precursor like protein 2)
- APP (amyloid beta precursor protein)
- ARHGEF7 (Rho guanine nucleotide exchange factor 7)
- CBL (Cbl proto-oncogene)
- CBLC (Cbl proto-oncogene C)
- CDC42 (cell division cycle 42)
- CDH13 (cadherin 13)
- CLTA (clathrin light chain A)
- DAB2IP (DAB2 interacting protein)
- EGF (epidermal growth factor)
- EGFR (epidermal growth factor receptor)
- EPGN (epithelial mitogen)
- EPN1 (epsin 1)
- EPS15 (epidermal growth factor receptor pathway substrate 15)
- EPS15L1 (epidermal growth factor receptor pathway substrate 15 like 1)
- EREG (epiregulin)
- ERRFI1 (ERBB receptor feedback inhibitor 1)
- FASLG (Fas ligand)
- FBXW7 (F-box and WD repeat domain containing 7)
- FER (FER tyrosine kinase)
- GPER1 (G protein-coupled estrogen receptor 1)
- GRB2 (growth factor receptor bound protein 2)
- HAP1 (huntingtin associated protein 1)
- HGS (hepatocyte growth factor-regulated tyrosine kinase substrate)
- ITGA1 (integrin subunit alpha 1)
- LGMN (legumain)
- MMP9 (matrix metallopeptidase 9)
- MVB12A (multivesicular body subunit 12A)
- MVB12B (multivesicular body subunit 12B)
- NCK2 (NCK adaptor protein 2)
- NEURL1 (neuralized E3 ubiquitin protein ligase 1)
- NUP62 (nucleoporin 62)
- PDE6G (phosphodiesterase 6G)
- PDE6H (phosphodiesterase 6H)
- PLAUR (plasminogen activator, urokinase receptor)
- PSEN1 (presenilin 1)
- PSEN2 (presenilin 2)
- PTPN2 (protein tyrosine phosphatase non-receptor type 2)
- PTPRJ (protein tyrosine phosphatase receptor type J)
- RAB7A (RAB7A, member RAS oncogene family)
- RBPJ (recombination signal binding protein for immunoglobulin kappa J region)
- RHBDF1 (rhomboid 5 homolog 1)
- RNF115 (ring finger protein 115)
- RNF126 (ring finger protein 126)
- RPS27A (ribosomal protein S27a)
- SH3GL2 (SH3 domain containing GRB2 like 2, endophilin A1)
- SH3KBP1 (SH3 domain containing kinase binding protein 1)
- SH3TC2 (SH3 domain and tetratricopeptide repeats 2)
- SHC1 (SHC adaptor protein 1)
- SNX6 (sorting nexin 6)
- SOCS4 (suppressor of cytokine signaling 4)
- SOCS5 (suppressor of cytokine signaling 5)
- SOS1 (SOS Ras/Rac guanine nucleotide exchange factor 1)
- SPRY1 (sprouty RTK signaling antagonist 1)
- SPRY2 (sprouty RTK signaling antagonist 2)
- STAM (signal transducing adaptor molecule)
- STAM2 (signal transducing adaptor molecule 2)
- TFAP2A (transcription factor AP-2 alpha)
- TGFA (transforming growth factor alpha)
- UBA52 (ubiquitin A-52 residue ribosomal protein fusion product 1)
- UBB (ubiquitin B)
- UBC (ubiquitin C)
- ZFYVE28 (zinc finger FYVE-type containing 28)
- ZGPAT (zinc finger CCCH-type and G-patch domain containing)

Gene set: regulation of erbb signaling pathway
Any process that modulates the frequency, rate or extent of ERBB signaling pathway. (Gene Ontology, GO_1901184)
Link: http://amigo.geneontology.org/amigo/term/GO:1901184
